Organism: Arabidopsis thaliana
Source: Gene Ontology annotations
Aspect: molecular function
Evidence codes: IBA biological aspect of ancestor; IDA direct assay; IEA electronic annotation

Genes annotated directly (7):
- ALS3 (aluminum sensitive 3): contributes to, IBA; IEA
- AT1G76670 (Nucleotide-sugar transporter family protein): enables, IDA PMID:15456736
- AT1G77610 (EamA-like transporter family protein): enables, IDA PMID:15456736; IBA
- GONST5 (golgi nucleotide sugar transporter 5): enables, IBA
- UTR1 (UDP-galactose transporter 1): enables, IDA PMID:12042319; IDA PMID:19906043; IBA
- UTR3 (UDP-galactose transporter 3): enables, IDA PMID:19906043; IBA
- UTr7 (UDP-N-acetylglucosamine (UAA) transporter family): enables, IDA PMID:22933714; IBA

GO term: UDP-glucose transmembrane transporter activity
Enables the transfer of a UDP-glucose from one side of a membrane to the other. UDP-glucose is a substance composed of glucose in glycosidic linkage with uridine diphosphate.
Identifier: GO:0005460
Parent terms: is a pyrimidine nucleotide-sugar transmembrane transporter activity
